ornithine decarboxylase activity
Pseudomonas aeruginosa PAO1, Gene Ontology annotations

Catalysis of the reaction: L-ornithine + H+ = CO2 + putrescine.

Identifier: GO:0004586
Parent terms: is a carboxy-lyase activity
Aspect: molecular function
Evidence codes: IBA biological aspect of ancestor; IMP mutant phenotype

Genes annotated directly (1):
- speC (ornithine decarboxylase): enables, IMP PMID:12634339; IBA
